Organism: Homo sapiens
Source: Probes & Drugs

Targets (4):
- SLC6A3 (solute carrier family 6 member 3): cellular pActivity 5.29
- SLC6A4 (solute carrier family 6 member 4): cellular pActivity 7.24
- SLC6A2 (solute carrier family 6 member 2): cellular pActivity 7.13
- HTR1A (5-hydroxytryptamine receptor 1A): biochemical pActivity 7.8

Compound: PD179726
